Organism: Homo sapiens
Source: MSigDB 2026.2.Hs, Human Phenotype Ontology

Members (6):
HLA-DQB1, HMOX1, PSMB9, STAT2, HLA-DRB1, GNA14

Gene set: HP_ELEVATED_CIRCULATING_D_DIMER_CONCENTRATION
Elevated circulating D-dimer concentration. An increased concentration of D-dimers, a marker of fibrin degradation, in the blood circulation. [PMID:19008457]
Exact source: HP:0033106
